microRNA set: hsa04520 Adherens junction
Species: Homo sapiens
Database: miEAA, miRWalk Pathways mature

microRNAs (202):
hsa-miR-324-5p, hsa-miR-181a-5p, hsa-miR-423-5p, hsa-miR-376a-3p, hsa-miR-340-5p, hsa-miR-376c-3p, hsa-miR-122-5p, hsa-miR-320a-3p, hsa-miR-216b-5p, hsa-miR-224-5p, hsa-miR-200b-3p, hsa-miR-99a-5p, hsa-miR-1303, hsa-miR-1227-3p, hsa-miR-346, hsa-miR-1224-5p, hsa-miR-519a-3p, hsa-miR-10b-5p, hsa-miR-342-3p, hsa-miR-3176, hsa-miR-200a-3p, hsa-miR-24-3p, hsa-miR-29a-3p, hsa-miR-29b-3p, hsa-miR-19b-3p,
hsa-miR-15b-5p, hsa-miR-661, hsa-miR-99b-5p, hsa-miR-214-3p, hsa-miR-1295a, hsa-miR-146a-5p, hsa-miR-34b-5p, hsa-miR-26a-5p, hsa-miR-1301-3p, hsa-miR-140-5p, hsa-miR-206, hsa-miR-222-3p, hsa-miR-21-5p, hsa-miR-195-5p, hsa-miR-562, hsa-miR-769-3p, hsa-miR-186-5p, hsa-miR-199a-3p, hsa-miR-153-3p, hsa-miR-326, hsa-miR-497-5p, hsa-miR-98-5p, hsa-miR-22-3p, hsa-miR-192-5p, hsa-miR-412-3p,
hsa-miR-100-5p, hsa-miR-372-3p, hsa-miR-1914-5p, hsa-miR-1307-3p, hsa-miR-205-5p, hsa-miR-33a-5p, hsa-miR-335-5p, hsa-miR-223-3p, hsa-miR-26a-2-3p, hsa-miR-20a-5p, hsa-miR-92b-3p, hsa-miR-769-5p, hsa-miR-15b-3p, hsa-miR-337-3p, hsa-miR-590-5p, hsa-miR-203a-3p, hsa-miR-199b-5p, hsa-miR-483-5p, hsa-miR-375-3p, hsa-mir-31, hsa-miR-339-5p, hsa-miR-532-3p, hsa-miR-138-5p, hsa-miR-449b-5p, hsa-miR-128-3p,
hsa-miR-30c-2-3p, hsa-miR-330-3p, hsa-miR-454-3p, hsa-miR-106b-5p, hsa-miR-197-3p, hsa-miR-744-5p, hsa-let-7e-5p, hsa-miR-142-3p, hsa-miR-200c-3p, hsa-miR-212-3p, hsa-miR-425-5p, hsa-miR-935, hsa-miR-34b-3p, hsa-miR-766-3p, hsa-miR-545-3p, hsa-miR-92a-3p, hsa-miR-93-3p, hsa-miR-99b-3p, hsa-miR-204-5p, hsa-miR-34c-5p, hsa-miR-1226-5p, hsa-miR-194-5p, hsa-miR-296-3p, hsa-miR-30a-5p, hsa-miR-301a-3p,
hsa-miR-125a-5p, hsa-miR-302b-3p, hsa-miR-181c-5p, hsa-miR-147a, hsa-miR-151a-3p, hsa-miR-608, hsa-miR-181b-5p, hsa-miR-125b-5p, hsa-miR-455-3p, hsa-miR-183-5p, hsa-miR-130b-3p, hsa-miR-133b, hsa-miR-31-3p, hsa-miR-1226-3p, hsa-miR-423-3p, hsa-let-7d-5p, hsa-miR-101-3p, hsa-miR-139-5p, hsa-miR-10a-5p, hsa-miR-374a-5p, hsa-miR-130a-3p, hsa-miR-378a-3p, hsa-let-7b-5p, hsa-miR-23b-3p, hsa-miR-644a,
hsa-miR-185-5p, hsa-miR-133a-3p, hsa-miR-877-5p, hsa-miR-1-3p, hsa-miR-376a-5p, hsa-miR-193b-3p, hsa-miR-301b-3p, hsa-miR-34a-5p, hsa-miR-145-5p, hsa-miR-760, hsa-miR-362-3p, hsa-miR-23a-3p, hsa-miR-141-3p, hsa-miR-484, hsa-miR-148b-3p, hsa-miR-146b-5p, hsa-miR-96-5p, hsa-let-7c-5p, hsa-miR-181d-5p, hsa-miR-137-3p, hsa-miR-196a-5p, hsa-miR-182-5p, hsa-let-7c, hsa-miR-9-5p, hsa-miR-26b-5p,
hsa-miR-1260b, hsa-miR-383-5p, hsa-miR-542-5p, hsa-miR-29c-3p, hsa-miR-548d-3p, hsa-miR-150-5p, hsa-miR-429, hsa-miR-17-5p, hsa-miR-215-5p, hsa-miR-124-3p, hsa-miR-328-3p, hsa-miR-218-5p, hsa-miR-30a-3p, hsa-miR-378a-5p, hsa-miR-559, hsa-miR-15a-5p, hsa-miR-483-3p, hsa-miR-324-3p, hsa-miR-216a-5p, hsa-miR-18a-5p, hsa-miR-221-3p, hsa-miR-877-3p, hsa-miR-27a-3p, hsa-miR-449a, hsa-miR-103a-3p,
hsa-miR-320b, hsa-miR-16-5p, hsa-miR-1180-3p, hsa-miR-210-3p, hsa-miR-93-5p, hsa-miR-155-5p, hsa-miR-424-5p, hsa-miR-331-3p, hsa-miR-7-5p, hsa-miR-25-3p, hsa-miR-320c, hsa-miR-1229-3p, hsa-miR-361-5p, hsa-miR-152-3p, hsa-miR-940, hsa-miR-199a-5p, hsa-miR-652-3p, hsa-miR-615-3p, hsa-miR-31-5p, hsa-miR-376b-3p, hsa-let-7a-5p, hsa-miR-30c-5p, hsa-miR-630, hsa-miR-149-5p, hsa-miR-130b-5p,
hsa-miR-19a-3p, hsa-miR-28-5p
